# PMC4800795 F10

Organism: Homo sapiens
Source: Enrichr library PFOCR Pathways 2023
Set type: genes read from a pathway figure of a published paper
Resource: https://pfocr.wikipathways.org/

Genes (10):
- FAF1 (Fas associated factor 1)
- IFIT1 (interferon induced protein with tetratricopeptide repeats 1)
- IFIT1BL1
- IFIT1BL2
- IPO5 (importin 5)
- IRF3 (interferon regulatory factor 3)
- ISG15 (ISG15 ubiquitin like modifier)
- MAVS (mitochondrial antiviral signaling protein)
- MX1 (MX dynamin like GTPase 1)
- TBK1 (TANK binding kinase 1)

Study: PMC4800795
